Organism: Xenopus laevis
Source: Alliance of Genome Resources disease annotations
Evidence codes: IEA electronic annotation

Associated genes (1):
- fkrp.L (fukutin related protein L homeolog): implicated via orthology, IEA based on FKRP (Hsa)

Disease: muscular dystrophy-dystroglycanopathy type B5
A congenital muscular dystrophy characterized by autosomal recessive inheritance of muscular dystrophy with variable penetrance of intellectual disability and structural brain abnormalities that has material basis in homozygous or compound heterozygous mutation in the FKRP gene on chromosome 19q13.3.
Identifier: DOID:0110635
Synonyms: congenital muscular dystrophy 1C; congenital muscular dystrophy-dystroglycanopathy with or without impaired intellectual development, type B5; congenital muscular dystrophy, FKRP-related; MDC1C; MDDGB5; muscular dystrophy-dystroglycanopathy (congenital with or without impaired intellectual development), type B, 5
Parent terms: is a autosomal recessive disease; is a muscular dystrophy-dystroglycanopathy type B
